Organism: Homo sapiens
Source: DisGeNET, all sources
Class: Congenital Abnormality

Score 0.3 or more (2):
ERF FUZ

Score 0.1 to 0.3 (41):
- FGFR3 (fibroblast growth factor receptor 3)
- CHD4 (chromodomain helicase DNA binding protein 4)
- DNMT3A (DNA methyltransferase 3 alpha)
- ELN (elastin)
- FBN1 (fibrillin 1)
- FGFR1 (fibroblast growth factor receptor 1)
- FGFR2 (fibroblast growth factor receptor 2)
- GNAQ (G protein subunit alpha q)
- GTF2I (general transcription factor IIi)
- LIMK1 (LIM domain kinase 1)
- MECP2 (methyl-CpG binding protein 2)
- NOTCH2 (notch receptor 2)
- NOTCH3 (notch receptor 3)
- PIK3CA (phosphatidylinositol-4,5-bisphosphate 3-kinase catalytic subunit alpha)
- POR (cytochrome p450 oxidoreductase)
- PTCH1 (patched 1)
- PTEN (phosphatase and tensin homolog)
- RFC2 (replication factor C subunit 2)
- SALL1 (spalt like transcription factor 1)
- SC5D (sterol-C5-desaturase)
- SKI (SKI proto-oncogene)
- SON (SON DNA and RNA binding protein)
- CLIP2 (CAP-Gly domain containing linker protein 2)
- ZIC1 (Zic family zinc finger 1)
- HMGA2 (high mobility group AT-hook 2)
- BAZ1B (bromodomain adjacent to zinc finger domain 1B)
- GTF2IRD1 (GTF2I repeat domain containing 1)
- TMEM94 (transmembrane protein 94)
- POLR3A (RNA polymerase III subunit A)
- SIK3 (SIK family kinase 3)
- LEMD3 (LEM domain containing 3)
- TBL2 (transducin beta like 2)
- SETD2 (SET domain containing 2, histone lysine methyltransferase)
- DACT1 (dishevelled binding antagonist of beta catenin 1)
- MKS1 (MKS transition zone complex subunit 1)
- RFWD3 (ring finger and WD repeat domain 3)
- FANCI (FA complementation group I)
- KMT2C (lysine methyltransferase 2C)
- PORCN (porcupine O-acyltransferase)
- TBL1XR1 (TBL1X/Y related 1)
- VANGL1 (VANGL planar cell polarity protein 1)

Score below 0.1, mostly text-mined (10):
LRP5, AQP1, CREBBP, CSF2, LAMC2, ZRSR2, UNC50, PPP1R2C, UCN2, UTS2B

Disease: Arnold Chiari Malformation
UMLS: C0003803
